PMC5788601-oncotarget-09-1813-s002.docx-1-GENES IN LOSS REGIONS IN DM Vs Controls N 217 4 DMPK
Homo sapiens, Enrichr library Rummagene kinases

Study: PMC5788601
Set type: gene sets mined from supplementary tables of open-access papers
Resource: https://rummagene.com/

Genes (68):
CAVIN4, ECPAS, ELP1, GNA14, GNAQ, GNG10, GOLM1, GRIN3A, H1-0, HABP4, HDHD3, HNRNPK, HSD17B3, HSDL2, IDNK, INIP, INVS, ISCA1, KIAA1958, KIF12, KIF27, KLF4, LGALS1, LPAR1, MICALL1,
MRPL50, MSANTD3, MSANTD3-TMEFF1, MUSK, NAA35, NCBP1, NIPSNAP3A, NIPSNAP3B, NMRK1, NOL12, NTRK2, NUTM2A, NUTM2B, NUTM2D, NUTM2E, NUTM2F, NUTM2G, NXNL2, OR13C3, OR13C8, OR13C9, OR13D1, OR13F1, OR2K2, ORM1,
ORM2, OSTF1, PALM2AKAP2, PAPPA, PCSK5, PDXP, PHF2, PICK1, PLPPR1, POLE3, POLR2F, PPP3R2, PRPF4, PRUNE2, PSAT1, PTBP3, PTCH1, TMEFF1
